Organism: Homo sapiens
Source: ChIP-Atlas target genes
Method: ChIP-seq peaks within 1 kb of the transcription start site, averaged over public experiments; at most 1,000 genes are listed

Genes ranked by mean peak score (1000):
COA8, BAG5, IQCE, KCTD6, SLC25A39, TMEM14C, KCNJ15, TMEM14B, SNUPN, C10orf143, LRPPRC, CDA, RPP14, HTD2, ATP6V0A2, MTRNR2L8, USP39, C2orf68, NR2E3, FGD3, POLI, MTRNR2L2, SLC35E2B, TTLL12, RDH14,
AGPAT3, ZBED1, DHRSX, RPS7, GBA1, STX16, BLTP2, CLEC9A, DCAF10, ACTR3C, RAB3IL1, SMARCD2, DPY19L4, RAD54L2, KMT2A, NFILZ, TOP3B, NDUFS7, GNAL, INTS12, GSTCD, B4GALT7, C17orf75, TRIP4, MRPL40,
HIRA, SLC35E2A, STX6, STX18, DUS1L, WDR74, CADPS, ARHGEF1, NOXA1, NSFL1C, TMEM270, GEMIN7, CILK1, SLC39A13, JRK, GSTA4, MRPL44, SLX9, GTF2H2, PTPDC1, AURKAIP1, H4C12, INO80D, TBC1D19, TMEM242,
MRPL21, IGHMBP2, TPM4, GTF2H2C_2, COPS7B, MTF2, USP30, PAXBP1, TFAP4, STAT6, DCP1A, MKNK2, ACSF3, POLDIP3, H4C11, KIAA1191, ITGB3BP, EFCAB7, GTF2H2C, CASC3, PCID2, CUL4A, CTNNB1, ZER1, SAR1B,
FRA10AC1, DMAP1, H4C15, H4C14, BMS1, SIX5, H3C15, H3C14, PEX3, ADAT2, ZBTB45, PLEKHM3, TSLIG3B, RCOR3, UBC, EEF1A1, WDFY1, EIF2D, IER3, MED23, MRPS31, BRWD1, WDR11, H1-2, EREG,
PLA2G7, KAT6A, GTF3C3, TUBGCP3, EGR1, SNAP47, JMJD4, MLEC, SIRT4, CALM1, DRG2, GP1BB, SYT7, H3C2, NME1-NME2, NME1, PUS10, PEX13, TMEM41A, YAP1, CALM2, ZNF341, MAF1, NDUFS3, KBTBD4,
SECISBP2L, SLC24A1, INTS14, COMMD1, KANSL3, WDR24, MAN2C1, TJP3, KMT2D, C12orf57, BCL9, ANKRD40, KMT5B, IPO4, PCBP2, NFE2L2, MAD1L1, TSEN15, TACO1, TRIP12, FBXO36, SLC35A3, TEFM, MTA3, RUVBL1,
NDUFC2-KCTD14, NDUFC2, EEFSEC, GDF15, FAM227B, DTWD1, KRT8, CBFA2T3, SLC44A1, SKIDA1, SF3A3, ARHGEF12, PHIP, TRDMT1, NCBP3, ZMPSTE24, TMEM68, TGS1, VWA8, SMG7, PSMF1, COMMD2, DNAJB2, SKIL, USP3,
H2BC26, H2AC25, TBL1XR1, CLTC, KRT18, H1-4, H2BC21, H2AC20, AGK, CD320, TVP23B, AAR2, INO80C, ZNF143, H2AX, RTTN, H3C13, SPHK2, RPL18, GTF2H4, ELAC1, IST1, RPL37, ZNF770, TTI2,
YTHDF2, PGK1, H2AC21, SMG8, H3C10, CFAP298-TCP10L, CFAP298, PRSS27, RBBP5, HEXIM2, TMSB10, SRRM3, ZC3H6, HMGB1, PXK, ERCC6L2, FAIM, E2F6, ARID1A, ATXN7L2, DSTYK, ZNF579, SELENOH, COX16, H2BC11,
H2AC11, ZNF236, RRP8, ILK, KDM1A, RNF6, ACBD6, ZNF609, TOR1AIP1, HNRNPA3, FBXW4, ZNF117, ZBTB4, POLR2A, HUS1, USPL1, SECTM1, H2BC18, NFAT5, MTIF2, MKRN2, ZMYND11, NUF2, MET, SOCS5,
HSPA8, H2AC19, H2AC18, MARCHF7, SPMAP2, CCDC97, CCT7, PCBP1, PAFAH2, DDX1, NAGK, MPHOSPH10, MCEE, MYLIP, ZNF518A, DNAJC25-GNG10, DNAJC25, ANXA4, VPS9D1, MTHFSD, ACYP2, UBE2L3, FOXJ3, ACVR1, GTF2IRD2B,
AP3S2, AAK1, GTF3C5, PACS2, PERP, ERRFI1, RUBCNL, PRRC2A, ATF4, TMEM222, WRN, PURG, SELENOT, UBE3B, SETD2, NSMAF, TLK2, SEC14L5, SLF2, CCAR2, CCDC88A, TTC4, EEF1AKMT4-ECE2, EEF1AKMT4, ALG3,
LURAP1, KCTD5, UBE2D3, ALKBH3, PUM2, METTL9, ZNF768, FEM1B, MAML3, EDC4, SULT1C3, MITD1, EPS15, PTEN, KLLN, HSP90AA1, NAA38, CHD3, NMNAT1, LZIC, YBEY, MCM3AP, TIGD1, ETV4, EIF4E2,
DOCK7, EXD2, SLC12A7, SIPA1L1, POLR3B, REXO4, RASA2, ACTB, PKM, H2BC12, H2AC12, PRTFDC1, GABPB1, NR1H3, ACP2, KEAP1, SLC39A3, ZSCAN22, WWOX, VPS54, SENP6, USP9X, RABGGTA, PARP2, LIMD1,
VPS45, CCDC69, BCL9L, KDF1, RPL3, TGFBR2, GTPBP3, ANO8, GAPDH, UBAP2L, LTAP1, TSPAN10, NPLOC4, PRPF18, H2BC15, H2AC15, ANKMY2, PRKCE, CCDC57, RCOR1, EIF1, TRIB3, TOB2, EIF4G1, PARP14,
ZC3H4, COMT, MEMO1, UQCC6, NKIRAS1, CPPED1, SMAD5, CD63, SRSF10, H4C3, PPIA, H3C7, SNRPD3, KLF6, HIF1A, GUCD1, STOML2, PPP1CC, CPSF1, HNRNPR, OPA1, MRPL1, PRADC1, ZNF391, FLOT1,
CDK5RAP1, SRRM2, NAA25, SENP1, PFKM, NUDCD3, NIPAL2, CIZ1, ZCCHC3, AFG2A, NUDT6, ARPP19, HSPE1-MOB4, HSPE1, HSPD1, EIF4A2, RPL37A, UBE2B, POFUT3, CDKL3, SETD5, SSBP2, PRCC, EIF1AD, BANF1,
H2BC4, H2AC6, PDXDC1, CDC16, AREG, IL1R1, BRF2, NRF1, KPNB1, EEF1AKMT2, CLK3, MXD4, SYNRG, KIF5B, JMJD1C, SRSF7, PPP1R9A, HNRNPU, PRSS23, BAZ1B, ANKRD50, ATXN2, TAL1, RPS20, ME3,
IL20RA, CYREN, TBL1X, TM9SF3, DYNLL2, ASXL1, RMDN2, ANP32B, DYRK1A, ATL2, LCOR, ACCS, LRP6, PRR12, MCAT, XXYLT1, UPF1, RORA, CREBZF, TMA16, NOTCH2NLC, TRMU, YBX1, RNF220, SCAF8,
TBPL1, MRPL3, YWHAE, SYMPK, SUGCT, MPLKIP, LNPEP, ADPRS, MST1, MARK2, ZC3H11A, USP47, UGP2, TUBA1C, ZC3H7B, RANGAP1, FOXRED2, OGDH, HECTD1, STAG1, PAIP1, HMX3, TSC1, GFI1B, ERAP1,
H4C5, DDX17, KDM3B, BHLHE40, VPS13B, REPIN1, KRT19, CCNL1, ZNF621, TRMT2A, RANBP1, HMGA2, ATPAF1, NDUFAF1, PEMT, MRPL58, ZNF670, MIGA1, NELFB, EPCAM, PEX39, SRSF6, MRPL39, ZNF280D, STRN4,
NR1D2, MLLT3, FKRP, RPS2, CEP68, ATR, MRPS34, EME2, BRIX1, KLHL17, SPRED1, SNRPB, SCAND1, PAFAH1B2, HDAC6, H3C4, USP24, C4orf36, AMOTL2, BAZ2B, PSMG3, GFER, BRD2, PSME4, GTF2I,
C15orf62, RRAS2, SLC25A6, PRRC2B, HNRNPLL, ADGRE5, PIP4P2, KCTD18, SLC4A8, DRC4, GALNT6, DBNDD1, BTG2, TGFBRAP1, YARS1, S100PBP, ZBTB40, RHOB, FOXQ1, PLEKHG5, TBC1D13, RPS3, SLC3A2, UROD, HECTD3,
DDX19B, AARS1, EIF4B, PHF21A, RPL29, PIGQ, MCL1, EPHA2, WTAP, SOD2, BRPF3, EIF4H, DGKD, RNF135, NSA2, GFM2, AHR, TAF4, KRT80, ME1, LIG4, ABHD13, ZKSCAN2, ATXN7L3, R3HCC1,
TMEM106B, SYDE2, MRPL16, NFE2, STK24, FTH1, SACK1A, TUBA1B, NUP54, CLPX, SSBP1, PSMD3, CCT4, ZNF398, ZFP62, ZFAND5, MDM4, IQANK1, SACK1H, P2RX6, DAND5, SLC38A2, ZNF148, PDCD2, VRK2,
SRSF3, ZNF561, PCK2, NRL, NLE1, MRPL48, RHBDD3, EWSR1, CGGBP1, C3orf38, ZNF205, PHF19, YPEL1, RTEL1, TATDN3, NSL1, TMEM17, PSMD9, HPD, GTF2IRD2, GSE1, TIRAP, STX8, CFAP52, VPS25,
PCIF1, RPL10A, RBM12, GYPE, GPD2, CPNE1, RPSA, POGZ, DMTN, DIS3L, TRRAP, SDE2, PHF3, SPATC1L, MEF2A, KDELR1, E2F3, PHLDA1, TRUB2, COQ4, BTNL10P, H4C9, ANK1, ZNF76, POLR1H,
PGS1, UBR5, TGFB2, PDP1, PCYT1A, ARMH3, H1-3, FLOT2, BPTF, GNB2, EIF4E, SEMA3A, PPP4R3A, MRPL41, CD300LD-AS1, PYURF, PIGY, HERC3, HNRNPA1L2, TRIM52, RHBDD1, IRS1, ANXA2, EIF4A1, CYP4V2,
TPI1, RHBDF1, RAC1, EHBP1L1, ZMYM4, PALB2, DCTN5, ZNF326, INPPL1, SEC13, RPS8, NOTCH2, ATAD2, GSAP, GPR107, ZSCAN12, IFT56, NMI, KCNE3, ATXN10, SRSF4, SLC39A14, NFKB1, POLE4, ZNF195,
ZFX, SEMA4C, HMGCL, H2BC5, TOLLIP, TOB1, POR, H2BC17, H2AC17, NUAK1, ZNF827, ASIC4, TJP2, ADPRHL1, LPGAT1, DRAP1, C11orf68, LATS1, FAM133B, ZSWIM8, MNAT1, LRRC47, POFUT1, PLAGL2, MRPS18C,
HELQ, BTC, SNX25, CFAP97, APRT, TMEM117, RPS19, NOTCH2NLA, NCKAP1, ELF2, CRKL, SLC10A7, MBTPS2, C19orf48P, PCNP, C9orf152, NSUN4, ZGPAT, YTHDC1, ARFRP1, CUL3, SMARCE1, KRCC1, HEXB, ARL5A,
UBE2J1, MSL1, KIAA0232, GPAM, ZFY, SLC2A1, RPLP0, DYNLL1, CARHSP1, RPS5, ZNF710, CCDC102A, RBM33, DPP9, KLHL20, RPL17-C18orf32, RPL17, PICALM, TMEM98, SUPT7L, SLC4A1AP, MSH3, MAML1, HNRNPF, DHFR,
ZFAND6, H4C4, AKAP10, ADPGK, VEZF1, NACC1, MAP4K5, H4C1, H3C1, ATL1, PRDM5, PAK1, CNIH1, PTBP1, EPC1, ATF1, ZCCHC4, HNRNPUL1, DCUN1D1, SLC11A2, SRSF2, PPP5D1P, PIM3, MFSD11, CIRBP,
CALM3, TADA1, PTPN9, DNAJB1, DEK, PAN3, FUS, EPC2, N4BP1, HNRNPH1, H3C11, RBBP6, GOLGA3, OTUD7B, MTMR2, FOXK2, BMP2K, USF2, NSD1, LRRFIP2, EXT1, CCDC38, AMDHD1, RC3H1, MARCHF2,
HNRNPM, H2BC9, ANTKMT, RCC2, PPP6R3, ZKSCAN1, RASEF, PRSS22, NPEPL1, FEZ2, SEC22B, RPL5, PDE8A, MACROH2A1, HEXIM1, UTP3, TACC1, SF3B3, D2HGDH, COG4, AP5S1, AFF1, SSRP1, SMURF2, PANK1,
PRAG1, INTS6, ELOB, VPS52, RPS18, NINJ2, MRPL12, ATXN7L3B, XPC, XBP1, LSM3, C1orf53, VPS36, WDFY3, SQSTM1, SNX16, UBE2R2, SP3, SLTM, PPP6R1, FBXO22, CCNI, SLC38A1, MTMR10, TBC1D5,
ECHDC1, ANXA3, TRAM2, RNASEH2B, MOB3A, LIMS1, IZUMO4, NUCKS1, HMCES, SEPTIN2, NHLRC2, HDLBP, DCLRE1A, SOD1, MAGOH, SYK, PPP2R2A, GALNT8, CSNK1A1, USP10, SUCLG2, POLR3D, FOXP4, YPEL5, TGFA,
MKLN1, LOC100287896, LIPT2, PABPN1, ERBIN, SLC44A2, SLC12A8, POLR3E, HENMT1, GART, CUL7, CASD1, YEATS2, SNRNP35, LRRK1, PTPN3, NFKBIA, H1-5, AARS2, HMGA1, CDK12, C10orf88, SMAGP, H4C2, GMFB,
CITED2, ZBTB2, RCN1, PTPMT1, PDLIM5, CELF1, UTP4, NDUFV2, DHX15, DERPC, CHTF8, CDC27, ARHGEF5, TRIM25, KBTBD2, FAM53C, CDC25C, ACVR2B, ZNF23, ZFP36L2, HNRNPAB, FOXK1, SEC11A, HDDC2, TCF12

Factor: CCNT1 (cyclin T1)
